Gene list: PMC6377303-NIHMS1504983-supplement-2.xlsx-AR signature-To AR
Species: Homo sapiens
Database: Enrichr library Rummagene transcription factors
Study: PMC6377303
Set type: gene sets mined from supplementary tables of open-access papers
Resource: https://rummagene.com/

Genes (423):
ABAT, ABCC2, ABCG1, ABHD5, ABI1, AGA, AGR2, ALDH5A1, ALDH6A1, APBB2, APC, APOBEC3B, APOBEC3D, APOBEC3F, APOBEC3G, APOBEC3H, APP, APPBP2, APPL1, ARFGAP3, ARHGAP12, ARHGAP5, ARID4B, ASAP2, ASF1B,
ASPH, ASPM, ATAD2, ATP2B1, ATP2C1, ATRX, ATXN1, AURKA, AURKB, AUTS2, AZGP1, BBIP1, BCHE, BIRC5, BRCA1, BUB1, BUB1B, BZW2, CAMK2N1, CCDC91, CCNA2, CCNB1, CCNB2, CD24, CDC20,
CDC42EP3, CDC45, CDC6, CDCA3, CDCA8, CDK1, CDKN3, CENPA, CENPF, CENPM, CENPN, CENPU, CEP68, CHD1, CHEK2, CITED2, CKS1B, CKS2, COBL, COBLL1, COL5A2, COL6A2, CREBBP, CREBZF, CSE1L,
CSTF2T, CTBS, DAAM1, DCTN1, DDX39A, DENND1B, DHFR, DHFR2, DICER1, DLG1, DLGAP5, DMAC2L, DNAJB6, DNMT1, DOP1A, DPYSL2, DTL, DTYMK, DUSP10, DZIP3, EBP, ECT2, EIF4E, EIF4EBP1, EPS8,
ERBIN, ERLIN2, ESPL1, FAM13B, FANCI, FBXL4, FBXL5, FEM1B, FEN1, FERMT2, FKBP5, FNBP1L, FOXM1, FOXN3, FOXO3, FUBP3, FZD3, GAL, GALNT10, GASK1B, GCC2, GGCT, GGH, GGPS1, GINS1,
GINS2, GLT8D1, GMCL1, GMCL2, GMNN, GNAI1, GNAQ, GPER1, GPR137B, GPR63, GPSM2, GRAMD2B, GTF3A, GTSE1, GUF1, H2AX, H4C1, H4C11, H4C12, H4C13, H4C14, H4C15, H4C16, H4C2, H4C3,
H4C4, H4C5, H4C6, H4C8, H4C9, HJURP, HMGB2, HMGCS2, HMMR, HS2ST1, HTR2C, ID1, ID3, IDS, IFRD1, IL1RN, ITGB3BP, JMJD1C, KANK1, KAT6B, KCNN2, KCNQ2, KCNQ3, KDM6A, KIF11,
KIF15, KIF20A, KIF4A, KIF4B, KIF5C, KLF9, KLK1, KLK13, KPNA2, KTN1, LAMP2, LAPTM4B, LGALS8, LIN7C, LMNB1, LPGAT1, LRIF1, LTBP3, MAD2L1, MAN1A1, MAN1A2, MANEA, MAP1LC3B, MAP1LC3B2, MAP4K3,
MAST4, MCM10, MCM2, MCM3AP, MCM4, MCM5, MCM6, MCM7, MCTP1, MDK, MED13, MELK, MEX3C, MFSD6, MIA3, MICU2, MOAP1, MPC1, MRS2, MYBL2, MYRIP, NAB1, NACC2, NAIP, NAMPT,
NAP1L3, NCAPD2, NCAPG, NCOA2, NDC1, NDC80, NEBL, NEK1, NEK2, NET1, NFAT5, NMU, NPM1, NPTN, NR2C1, NR2F2, NR3C2, NREP, NTAQ1, NUMA1, NUSAP1, OCLN, OIP5, OPLAH, OPRK1,
OPTN, PAIP1, PAK2, PARPBP, PATZ1, PBK, PBX1, PCDH11X, PCDH11Y, PCLAF, PCNA, PCYOX1, PDE10A, PEX10, PFDN4, PIMREG, PJA2, PKNOX2, PLA2G2A, PLCB4, PLEKHB1, PLK1, PLK2, PLPP1, PNMA2,
POLA2, PPIF, PPP1R2, PPP1R2B, PPP1R2P1, PRC1, PRDX4, PRKAG2, PRRG1, PSPC1, PTPN13, PTPRG, PTPRK, PTPRR, PTTG1, PTTG2, PTTG3P, RACGAP1, RAD51AP1, RAD51C, RALGAPA1, RALGPS1, RANBP2, RAP1GDS1, RASA1,
RCAN2, RCBTB1, RCOR3, RDX, REEP4, RFC2, RFC3, RFC5, RIT1, RLN1, RLN2, RNASE4, RNASEH2A, ROCK2, ROR1, RPA3, RRM1, RRM2, RSBN1, RTN1, SAT1, SCAPER, SCYL2, SELENBP1, SEMA6A,
SEZ6L2, SGPL1, SH3BGRL, SH3BP5, SH3YL1, SHTN1, SI, SKAP2, SLC30A4, SLC38A6, SLC4A4, SLC7A11, SLC9D1, SMAD2, SMAD4, SMARCD3, SMC4, SMN1, SMN2, SNRK, SOCS2, SORL1, SP2, SP3, SPAG5,
SPAST, SRM, SSBP2, STAG2, STX7, SUCLG2, SUPT7L, SYNGR3, TACC3, TAF9B, TAGLN2, TANK, TBC1D4, TCF12, TCFL5, TGOLN2, TIA1, TK1, TMED7, TMED7-TICAM2, TMEM106B, TMEM144, TMEM38B, TMEM97, TMOD3,
TMPO, TMSB15A, TNFRSF21, TNKS, TOGARAM1, TOP2A, TOR1AIP1, TOX3, TPX2, TRAPPC13, TRIP13, TROAP, TRPS1, TUBA1A, TUBB6, TULP4, TUSC3, TYMS, UBE2C, UBE2S, UBE3A, UFL1, UGT2B10, UGT2B11, UGT2B15,
UGT2B17, UGT2B28, UGT2B4, UGT2B7, USP9Y, VEZF1, VPS13B, VPS45, VPS54, WDFY3, WDR47, ZBTB10, ZBTB43, ZCCHC10, ZFP36L1, ZNF184, ZNF235, ZNF277, ZNF493, ZNF600, ZNF652, ZWILCH, ZWINT
